chromatin (GO:0000785)
Caenorhabditis elegans, WormEnrichr library GO Cellular Component GeneRIF

Set type: genes linked to the term through PubMed papers that mention both

Genes (14):
set-17, sup-46, nos-1, nos-2, lin-35, dpy-21, scc-3, capg-1, wapl-1, top-2, lem-3, sta-1, lin-15B, set-2
